# xanthosine transmembrane transporter activity

Organism: Escherichia coli K-12
Source: Gene Ontology annotations
Aspect: molecular function
Evidence codes: ISS sequence or structural similarity

Enables the transfer of xanthosine, xanthine riboside, from one side of a membrane to the other.

Genes annotated directly (1):
- xapB (xanthosine:H(+) symporter XapB): enables, ISS PMID:7559336

Identifier: GO:0015553
Parent terms: is a purine nucleoside transmembrane transporter activity
